Organism: Homo sapiens
Source: Probes & Drugs

Targets (8):
- ADORA2A (adenosine A2a receptor): antagonist; biochemical pActivity 6.58
- ADORA3 (adenosine A3 receptor): antagonist; biochemical pActivity 5.36
- SLC22A6 (solute carrier family 22 member 6): cellular pActivity 5.11
- ADORA2B (adenosine A2b receptor): biochemical pActivity 6.5; cellular pActivity 6.97
- SLC22A8 (solute carrier family 22 member 8): cellular pActivity 5.43
- SLC6A3 (solute carrier family 6 member 3): biochemical pActivity 5.47
- ADORA1 (adenosine A1 receptor): antagonist; biochemical pActivity 8.62; cellular pActivity 9.14; drug target
- SLC22A11 (solute carrier family 22 member 11): cellular pActivity 4.68

Compound: ROLOFYLLINE
